negative regulation of T cell receptor signaling pathway
Gallus gallus, Gene Ontology annotations

Any process that stops, prevents, or reduces the frequency, rate or extent of signaling pathways initiated by the cross-linking of an antigen receptor on a T cell.

Identifier: GO:0050860
Synonyms: down regulation of T cell receptor signaling pathway; down-regulation of T cell receptor signaling pathway; downregulation of T cell receptor signaling pathway; negative regulation of T cell receptor signalling pathway; negative regulation of T lymphocyte receptor signaling pathway; negative regulation of T lymphocyte receptor signalling pathway
Parent terms: is a regulation of T cell receptor signaling pathway; is a negative regulation of antigen receptor-mediated signaling pathway
Regulates: negatively regulates T cell receptor signaling pathway
Aspect: biological process
Evidence codes: IBA biological aspect of ancestor; IEA electronic annotation; ISS sequence or structural similarity

Genes annotated directly (3):
- FYN (FYN proto-oncogene, Src family tyrosine kinase): involved in, IEA; ISS
- PTPRJ (protein tyrosine phosphatase, receptor type J): involved in, ISS
- THY1 (Thy-1 cell surface antigen): involved in, IEA; ISS

Genes annotated directly: involved in, IBA (4):
- PDCD1LG2 (programmed cell death 1 ligand 2)
- DUSP3 (dual specificity phosphatase 3)
- CD274 (CD274 molecule)
- UBASH3A (ubiquitin associated and SH3 domain containing A)

Genes annotated directly: involved in, IEA (8):
EZR DUSP22 CBL LAPTM5 CBLB LAG3 SH2D1A CSK
